Organism: Rattus norvegicus
Source: Rat Genome Database disease ontology annotations
Evidence codes: ISO sequence orthology

Genes annotated directly (1):
- Gpd1l (glycerol-3-phosphate dehydrogenase 1 like): ISO from CTD; ISO from OMIM; ISO from ClinVar PMID:11839626

Disease: Brugada syndrome 2
A Brugada syndrome that has material basis in heterozygous mutation in the GPD1L gene on chromosome 3p22.
Identifier: DOID:0110219
Synonyms: BRGDA2; GPD1L-RELATED CONDITION
Parent terms: is a Brugada syndrome
